Gene list: msi
Species: Homo sapiens
Database: Harmonizome dataset GeneRIF Biological Term Annotations
Set type: biological term
Association: gene-biological term associations from literature-supported statements describing functions of genes
Measurement: association by literature curation

Genes (32):
SIRT1, KRAS, MT1X, PMS2, FHIT, CDKN2A, BRCA1, MSH2, MLH1, FGFR2, CTNNB1, TFAM, SMAD4, PTEN, BRAF, MAPRE3, HLA-C, BMP2, EGFR, RAD50, MBD4, MRE11, CASP5, PIK3CA, BAX,
TCF7L2, PRKCSH, MSH6, ERCC5, APAF1, HDAC2, APC
